SOX2 (SRY-box transcription factor 2)
Homo sapiens, ChEA3 tissue library, pancreas

Content: genes co-expressed with the factor in samples of this tissue

Co-expressed genes (299):
SOX21, TUBB2B, NPY5R, SLITRK2, CRABP1, SALL1, FRZB, DLL1, IGFBP2, SOX3, HOXB1, SP8, IGDCC3, HOXD4, HS6ST2, TMEFF1, HOXA1, DBX1, CRISPLD1, GFRA1, LRRC4B, C2orf69P3, F8A2, RCOR2, GPC4,
GPC2, MARCKS, PCDH19, RP11-364B14.3, NEFL, LL22NC03-24A12.9, POU3F4, VANGL2, AC009336.19, HES5, ARHGAP42P2, LRAT, NEUROD4, RARB, DPYSL5, FAM171A2, HOXD3, KLHL13, SERPINF1, MSI1, HOXD1, LHFPL1, ZMYM3, TMEM178A, SOX11,
ISX, WFIKKN1, EMID1, BCAM, PDE11A, UNCX, AUTS2, PLPPR3, FIGNL2, FZD2, FAM181A, LLGL1, HOXA4, RBM46, POU3F2, GATA4, FAM131B, PRKAB2, NPY1R, MDK, CBLIF, SERPINF2, PMEL, VRTN, SOX1,
IGF2, PURG, LRRN1, MAF, FREM2, GALM, C1QL2, PLCL1, HNRNPA0, CLIC5, ITM2A, WDR86, SBK1, FOXA1, SPSB4, GUCA1A, TSGA10IP, CADM3, CRB2, LRCH2, SAT1, SLC7A3, NHS, NR2F6, GSX2,
SSC4D, CLIC6, ZNF764, TMSB15A, HES4, SMTNL2, AC104131.1, RP11-692N5.2, NHLH1, POU3F3, PPP6R2P1, ANGPT2, PRR5-ARHGAP8, PGM5P4, ADAMTS7, NIPSNAP1, TSPAN6, RPRM, HES3, EFS, GALNT16, RFX4, NDNF, GLB1, WFDC2,
IGLON5, CPZ, TYRO3, HOXA5, CFAP77, PLAAT5, HES1, PRMT2IP, CIMIP2B, MOXD1, BMP3, PPP1R3B, GDF3, RAD1P2, ZNF703, VPS37D, RP5-961K14.1, CELSR2, CCKBR, GPM6B, ACKR3, TMEM47, BRSK1, ADGRL3, NCAN,
GAL3ST3, NRXN3, TLCD4, DDAH2, DMRT3, PCDHB5, IRF2BPL, TBX22, AMOT, GRIN3B, HOXC4, CRYM, DRC1, SVOPL, SHF, KDM6A, COL4A5, CTD-2313D3.1, HIC2, CTXN1, GPR50, PBX2, SEMA5B, PRM1, FOXJ1,
ARID3B, NRARP, MKRN4P, MID1IP1, IER5L, ART5, RAP2C, CCDC60, NEUROG1, NLGN4X, ARID3A, CIMAP3, TCN2, MYCL, CPXM1, IGDCC4, SYNPR, MAP3K19, CADM4, CNTN2, AC096582.8, VWCE, CNTFR, PAX3, AC138647.1,
NSUN7, LHX5, IFT140, GOLGA2P10, NREP, PPP1R2P4, TRABD2B, TXNIP, MEX3B, CXXC4, RGS2, GULP1, DSC2, STMN4, TEKT2, SHD, MMP26, FGFBP3, RIMS4, FOXA2, FAM162B, GSTA3, CTPS2, ADGRA3, CBARP,
EBF4, CGN, HOXC5, CASK, CAMKV, FSCN1P1, FZD7, E2F5, RBPMS, QPRT, ADGRB2, PTPN13, PCDHB2, CECR2, HEPH, ABHD17AP6, CTD-2342I9.1, SINHCAF, ZNF532, CCNG2, DPY19L3, LRRTM1, TUBA3GP, ZFP36L1, ZNF219,
AC115115.4, AADACL4, DIO1, CFAP100, HABP2, SHROOM2, COL26A1, ARSLP1, CERS4, WDR38, SLC6A5, HEY2, ZFP36L2, AGPAT4, FAM181B, KDM5B, APOE, MEX3D, UGT3A1, NINL, SDK2, MEIS3, SLC35A2, CDKN1C, NYNRIN,
PLD3, SALL4, ELAPOR2, RP11-344E13.1, MFAP2, MEGF10, HOXA3, TFAP2B, NMRK2, NEUROG3, CCNJL, CFAP126, STK26, SLC26A3, HOXB2, GPR160, NELL2, NPEPPS, GATA6, ACSS3, FTH1P19, SLC15A2, SOX4, NHLH2
